resistance to chemicals: decreased (bleomycin | tobramycin)
Saccharomyces cerevisiae S288C, Saccharomyces Genome Database phenotype annotations

Parent terms: is a resistance to chemicals: decreased

Genes whose perturbation gives this phenotype (5):
- MLH1 (mismatch repair ATPase MLH1): null, classical genetics, synergistic sensitization of the null mutant to treatment with bleomycin and tobramycin, in contrast PMID:36708127
- MRE11 (MRX complex nuclease subunit): null, classical genetics, synergistic sensitization of the null mutant to treatment with bleomycin and tobramycin, in contrast PMID:36708127
- RAD51 (recombinase RAD51): null, classical genetics, synergistic sensitization of the null mutant to treatment with bleomycin and tobramycin, in contrast PMID:36708127
- SGS1 (ATP-dependent DNA helicase SGS1): null, classical genetics, synergistic sensitization of the null mutant to treatment with bleomycin and tobramycin, in contrast PMID:36708127
- TRM9 (tRNA (carboxymethyluridine(34)-5-O)-methyltransferase): null, classical genetics, synergistic sensitization of the null mutant to treatment with bleomycin and tobramycin, in contrast PMID:36708127
